Organism: Caenorhabditis elegans
Source: WormEnrichr library Coexpression Predicted GO Molecular Function 2018
Set type: genes predicted for the term from their co-expression with genes already linked to it

Genes (120):
abhd-3.1, abt-4, acdh-10, ace-2, acl-12, acox-1.1, acox-1.4, acox-1.6, acox-3, ads-1, alh-3, alh-5, apy-1, azin-1, B0303.11, B0395.3, bar-1, best-14, C14H10.3, camt-1, ceeh-1, ceeh-2, cest-26, cpna-1, cpt-2,
cpt-4, cst-2, ctl-1, ctl-2, ctsa-1.1, cyp-33C7, cyp-34A9, D2030.2, daf-22, daf-8, dapk-1, dhcr-24, dnbp-1, eat-17, eat-6, eef-1A.2, egl-44, elo-3, emb-8, eps-8, F40B5.2, fard-1, fat-6, fshr-1, gba-1,
gcp-2.1, ges-1, glt-1, gob-1, gon-1, gon-2, gpdh-2, grh-1, haf-4, haf-7, haf-9, hif-1, hmit-1.3, hpd-1, hyl-2, inx-16, ipgm-1, K02F3.2, K07E3.4, kcc-1, kcc-2, klp-4, lin-18, maoc-1, mbl-1,
mca-3, mdh-1, mgl-2, mop-25.1, mrp-1, nep-2, nhx-4, nhx-8, nkb-1, par-1, pbo-4, pck-2, pcp-1, pde-6, pept-3, pgp-11, pgp-3, ptc-3, R07E3.1, R08F11.1, R11F4.1, sma-10, spl-3, T04B8.5, T20B3.1,
tax-6, tbc-14, tdo-2, tpa-1, tps-2, tub-2, ubc-8, ugt-58, unc-116, unc-32, unc-51, unc-53, vglu-2, vha-6, Y32F6B.1, Y47G6A.5, Y70G10A.3, Y87G2A.2, zipt-2.1, ZK550.6

Gene list: O-acyltransferase activity (GO:0008374)
